# HMG20A (high mobility group 20A)

Organism: Homo sapiens
Source: ChEA3, Enrichr query co-occurrence library
Content: the 300 genes that most often appear with the factor in gene lists submitted for enrichment analysis

Co-occurring genes (297):
NCOA3 PXDN LRIG1 TRAF3 CTDSP2 DPYSL2 BHLHE40 SMIM29 EGR1 PIK3R1 TXNIP ITM2C HHAT PIGU HOOK2 TSC22D1 HOOK1 SMAD3 IGF1R PITRM1 TCF7L2 PDPK1 RERE PBX1 TBL1XR1
NFIA ARID5B CHD6 POLR1G AURKB NEDD4L EPRS1 PRNP ZFHX3 JUN CELSR1 AHNAK FOXO3 VIM SMARCA2 GNPDA1 KLF6 ATP1B1 ZEB2 NFIB POLR1B PTP4A3 CHD9 ADD3 ZMYND8
JARID2 ZFP36L1 NCOA2 ARID1B AFF1 DDIT4 PLPPR3 MYH9 MACF1 TNS3 PRKCA NCOR2 ABLIM1 DLEC1 MEF2C CBX5 ZMIZ1 DDR2 PRKCSH FOXN3 FOXP1 DUSP6 MTSS1 PKN1 TGFBR2
CITED2 FOS SLC38A2 NR3C1 KIF1B GTF2I TCF12 MYH10 FKBP5 GSE1 FLNB ETS1 ATF7IP FYN LPP MRPS7 ITGA6 ID2 APP CUX1 TEAD1 FOXO1 KLF13 IRF2BP2 ZFP36L2
BACH2 CADM1 MLF2 SESN1 ATXN1 TPM1 SGK1 PDCD4 BTG1 ATP2A2 RREB1 HMGB2 RTN4 MYC ZBTB20 KAT6B MSI2 HBP1 MYCBP2 RBFOX2 PRKACB ELMO1 SMAD7 PLPP3 RORA
NRP1 LCOR MEIS1 MBNL1 ARID1A UTRN BCL11A MXI1 ASPH HNRNPU ADGRL2 BTG2 ATP2B4 LAMC1 CNN3 MYO5A MYO10 DUSP12 EFNA2 SERPINB8 CHD7 AKAP13 DNPEP MTCH1 CELF2
IQGAP1 FEM1C KLF9 MAP3K1 LRRFIP1 ANXA2 TLE3 PPP1R12A ZHX2 WNK1 TMPO TRIB2 ABCA1 TGFBR3 ITPR1 CCND2 TIMP2 THBS1 ID3 KLF3 PKM HIVEP2 TRPS1 CLIC4 HSPA8
NCOR1 SATB1 ARHGAP26 MED13L ITPR2 SOX4 TNRC6B GSN KLF4 CHEK2 ABHD2 ROBO1 DHX15 ARHGEF3 NR1D2 NRIP1 ZNF148 ANK1 YWHAZ SPTBN1 FANCA CEBPB B3GNT2 HIF1A SRCAP
MAPRE2 ARHGEF12 SORT1 CCND1 IL6ST GSK3B KLHL24 GATD3 JUP PITPNC1 CDK6 ETV6 LIMA1 KLF10 CTNNB1 JMJD1C CALM1 NDRG1 IGF2R GLCCI1 MARCKS DNMT3A MRTFB CD44 CREB1
ENAH RXRA TRIO MEIS2 KDM5B NR2F2 PEAK1 SPRY2 ACTB ST6GAL1 SLC2A1 MEF2A PARD3 SIN3A SSBP2 ASAP1 AGAP1 EPS15 PTK2 MATR3 NIPBL MAML3 ADAR BCLAF1 TTC3
SH3PXD2A STAT1 MBD1 TIMP3 DOCK4 MBNL2 BBX STAT3 ADNP CAMK2D HOOK3 FNDC3B PDE4B CD9 NAV2 VCL TLE4 SGMS1 ETV5 GLUL NFKBIA HSP90AA1 TBC1D5 RALGPS2 MRTFA
SVIL CXXC5 VGLL4 PPP2R5C CAPN2 NFAT5 RAI14 JADE1 TOB1 SLC38A1 MLLT3 ERRFI1 FRMD6 RETREG1 RBMS1 HECA LASP1 BASP1 CTNNA1 SMAD2 CIRBP IVNS1ABP
